Organism: Homo sapiens
Source: DisGeNET, all sources
Class: Congenital Abnormality

Score 0.3 or more (3):
SRY, NR5A1, SOX9

Score 0.1 to 0.3 (21):
RSPO1, COX7B, HCCS, WT1, RPGRIP1L, B9D1, WDPCP, TMEM216, WNT4, NDUFB11, MKS1, CEP55, RPGRIP1, CC2D2A, TMEM231, CSPP1, TCTN2, CEP290, B9D2, TMEM107, TMEM67

Score below 0.1, mostly text-mined (3):
AMH, AR, GNRH2

Disease: True Hermaphroditism (disorder)
UMLS: C0266361
